# Cancer stem cell, Blood, Glioblastoma

Organism: Homo sapiens
Source: CellMarker 2.0
Tissue: Blood
Condition: Glioblastoma

Marker genes (3):
- MYC (MYC proto-oncogene, bHLH transcription factor): reported as c-Myc; experiment (PMID 27825958)
- Nestin: experiment (PMID 27825958)
- PROM1 (prominin 1): reported as CD133; experiment (PMID 27825958)

Papers: Simultaneous blockade of interacting CK2 and EGFR pathways by tumor-targeting nanobioconjugates increases therapeutic efficacy against glioblastoma multiforme. Journal of controlled release : official journal of the Controlled Release 2016 (PMID 27825958)
